Set: Respiratory syncytial virus type A L polymerase (gene: L)
Species: Homo sapiens
Database: Enrichr library Virus-Host PPI P-HIPSTer 2020
Set type: human proteins that interact, or are predicted to interact, with a virus or viral protein
Resource: http://phipster.org/

Genes (18):
YWHAQ, SFN, STAT1, ITGA4, YWHAB, YWHAH, TERF2, ATM, NR3C1, GRB2, BAG3, APP, HSPA4, YWHAG, YWHAE, ESR1, YWHAZ, BRCA1
